# basal ganglia calcification

Organism: Rattus norvegicus
Source: Rat Genome Database disease ontology annotations
Evidence codes: ISO sequence orthology; ISS sequence or structural similarity

A basal ganglia disease characterized by the presence of abnormal calcium deposits of unknown cause in the brain; has symptom dementia, psychosis, mood swings and loss of acquired motor skills.

Genes annotated directly (10):
- Cacna1a (calcium voltage-gated channel subunit alpha1 A): ISO from ClinVar PMID:25741868
- Gata3 (GATA binding protein 3): ISO from ClinVar PMID:14985365
- Igf1r (insulin-like growth factor 1 receptor): ISO from ClinVar PMID:25741868
- Myorg (myogenesis regulating glycosidase): ISS from MouseDO
- Pdgfb (platelet derived growth factor subunit B): ISO from ClinVar PMID:25741868
- Pdgfrb (platelet derived growth factor receptor beta): ISS from MouseDO
- Piga (phosphatidylinositol glycan anchor biosynthesis, class A): ISO from ClinVar PMID:25741868
- Polr3b (RNA polymerase III subunit B): ISO from ClinVar
- Slc20a2 (solute carrier family 20 member 2): ISO from ClinVar PMID:16199547; ISS from MouseDO
- Wdr45 (WD repeat domain 45): ISO from ClinVar PMID:32581362

Further genes annotated to more specific terms (18):
Rrp12, Dok7, Cmpk2, Usp18, Ifih1, Rnaseh2b, Trex1, Jam2, Rnaseh2c, Atrip, Isg15, Naa60, Duox2, Lsm11, Rnaseh2a, Xpr1, Adar, Samhd1

Identifier: DOID:0060230
Synonyms: Fahr disease
Parent terms: is a calcinosis; is a basal ganglia disease
Child terms with annotated genes: Aicardi-Goutieres syndrome (11); immunodeficiency 38 (1); Idiopathic Basal Ganglia Calcification 4 (1); Idiopathic Basal Ganglia Calcification 5 (1); Idiopathic Basal Ganglia Calcification 6 (1); Idiopathic Basal Ganglia Calcification 8 (1); Idiopathic Basal Ganglia Calcification 7 (1); Idiopathic Basal Ganglia Calcification 1 (8); Idiopathic Basal Ganglia Calcification 9 (1); Idiopathic Basal Ganglia Calcification, Childhood Onset (2); Idiopathic Basal Ganglia Calcification 10 (1); Idiopathic Basal Ganglia Calcification 11 (1)
